Organism: Homo sapiens
Source: KEA3, PIPs library
Content: binding partners predicted by PIPs

Interacting proteins (34):
- ACTB (actin beta)
- ACTG1 (actin gamma 1)
- BTK (Bruton tyrosine kinase)
- C5AR1 (complement C5a receptor 1)
- CBL (Cbl proto-oncogene)
- CBLB (Cbl proto-oncogene B)
- CDC6 (cell division cycle 6)
- CDC7 (cell division cycle 7)
- CRKL (CRK like proto-oncogene, adaptor protein)
- CSF1R (colony stimulating factor 1 receptor)
- CSK (C-terminal Src kinase)
- CTTN (cortactin)
- EFNA1 (ephrin A1)
- EIF2S1 (eukaryotic translation initiation factor 2 subunit alpha)
- FPR1 (formyl peptide receptor 1)
- FYN (FYN proto-oncogene, Src family tyrosine kinase)
- GIT2 (GIT ArfGAP 2)
- GRAP (GRB2 related adaptor protein)
- JAK2 (Janus kinase 2)
- KLK3 (kallikrein related peptidase 3)
- MAPK3 (mitogen-activated protein kinase 3)
- MCM3 (minichromosome maintenance complex component 3)
- PDGFRB (platelet derived growth factor receptor beta)
- PLEK (pleckstrin)
- RGS19 (regulator of G protein signaling 19)
- RIN1 (Ras and Rab interactor 1)
- SHC3 (SHC adaptor protein 3)
- SOS1 (SOS Ras/Rac guanine nucleotide exchange factor 1)
- STAT5A (signal transducer and activator of transcription 5A)
- STAT5B (signal transducer and activator of transcription 5B)
- SYK (spleen associated tyrosine kinase)
- TYK2 (tyrosine kinase 2)
- WAS (WASP actin nucleation promoting factor)
- WASL (WASP like actin nucleation promoting factor)

Kinase: PIK3CG (phosphatidylinositol-4,5-bisphosphate 3-kinase catalytic subunit gamma)
